# mismatch repair complex

Organism: Homo sapiens
Source: Gene Ontology annotations
Aspect: cellular component
Evidence codes: IBA biological aspect of ancestor; IEA electronic annotation

Any complex formed of proteins that act in mismatch repair.

Genes annotated directly (2):
- MLH3 (mutL homolog 3): part of, IEA; IBA
- PMS1 (PMS1 homolog 1, mismatch repair system component): part of, IEA; IBA

Genes annotated directly: part of, IEA (6):
PMS2P1, PMS2, PMS2P2, PMS2P5, MLH1, PMS2P3

Further genes annotated to more specific terms (3):
MSH2 MSH3 MSH6

Identifier: GO:0032300
Parent terms: is a protein-containing complex; part of intracellular anatomical structure
Child terms with annotated genes: MutSalpha complex (2); MutSbeta complex (2); MutLalpha complex (2); MutLbeta complex (3); MutLgamma complex (2)
